gga-miR-1738
Gallus gallus, miRDB v6.0

Method: targets predicted by MirTarget, scored from 50 to 100; a score above 80 is most likely real

Predicted targets, score 80 to 90 (29):
- AAK1 (AP2 associated kinase 1)
- ANXA8L1 (annexin A8-like 1)
- CAPN9 (calpain 9)
- CBX3 (chromobox 3)
- CLOCK (clock circadian regulator)
- CNTNAP4 (contactin associated protein 4)
- DCLRE1B (DNA cross-link repair 1B)
- GOLM1 (golgi membrane protein 1)
- HIC2 (hypermethylated in cancer 2)
- HMGXB3 (HMG-box containing 3)
- HTR1B (5-hydroxytryptamine receptor 1B)
- IDS (iduronate 2-sulfatase)
- IRAG1 (inositol 1,4,5-triphosphate receptor associated 1)
- LOC771422 (transmembrane protein 151B-like)
- LPIN2 (lipin 2)
- MAP7 (microtubule associated protein 7)
- MIER3 (MIER family member 3)
- NET1 (neuroepithelial cell transforming 1)
- PARD6G (par-6 family cell polarity regulator gamma)
- PGBD5 (piggyBac transposable element derived 5)
- RAB43 (RAB43, member RAS oncogene family)
- RWDD3 (RWD domain containing 3)
- SGCG (sarcoglycan gamma)
- SIM2 (SIM bHLH transcription factor 2)
- SMOC1 (SPARC related modular calcium binding 1)
- TASOR (transcription activation suppressor)
- UBE2D3 (ubiquitin conjugating enzyme E2 D3)
- VCP (valosin containing protein)
- ZBTB10 (zinc finger and BTB domain containing 10)

Predicted targets, score 90 to 100 (6):
- GARNL3 (GTPase activating Rap/RanGAP domain like 3)
- BCOR (BCL6 corepressor)
- TMEM26 (transmembrane protein 26)
- PLPP5 (phospholipid phosphatase 5)
- HDAC9 (histone deacetylase 9)
- MON2 (MON2 homolog, regulator of endosome-to-Golgi trafficking)

Transcript models since retired from RefSeq, score 80 or more (33):
- NM_001031236
- NM_204666
- XM_003642212
- XM_004934543
- XM_004941368
- XM_004941372
- XM_004941374
- XM_004949222
- XM_015277581
- XM_015281423
- XM_015281424
- XM_015281426
- XM_015281427
- XM_015282413
- XM_015283692
- XM_015286439
- XM_015286440
- XM_015286443
- XM_015286444
- XM_015286447
- XM_015286448
- XM_015286449
- XM_015286451
- XM_015286452
- XM_015286453
- XM_015286454
- XM_015286456
- XM_015286457
- XM_015290241
- XM_015291195
- XM_015297336
- XM_015297337
- XM_414763
